# protein transport along microtubule to cell tip

Organism: Candidozyma auris
Source: Gene Ontology annotations
Aspect: biological process
Evidence codes: IEA electronic annotation

The movement of a protein along a microtubule to the cell-tip, mediated by motor proteins.

Genes annotated directly (1):
- B9J08_003828: acts upstream of or within, IEA

Identifier: GO:0099117
Parent terms: is a protein transport along microtubule; is a protein localization to cell tip
